Organism: Homo sapiens
Source: Harmonizome
Gene-disease associations sourced from curated repositories, GWAS catalogues, animal models and the scientific literature

Retinal Neuropathy: CNTF
Glucocortocoid-Insensitive Primary Hyperaldosteronism: CLCN2, FAM131A, KCNJ5
Perifolliculitis Capitis Abscedens: TNF
Colloid Cysts: PRNP
Hydrops, Lactic Acidosis, And Sideroblastic Anemia: LARS2
Infectious Endophthalmitis: IL1RN
Congenital Anomaly Of Aortic Arch: CHD7, MTHFR, SLC2A3, TBX1
Congenital Ectodermal Dysplasia Of Face: POSTN, RHOA, TWIST2
Familial Acromegaly: AIP, GHRH, MEN1
Dentinogenesis Imperfecta Limited To Primary Teeth: DSPP, SMOC2
Allergy To Metal: MT-CO2, PTGS2
Neonatal Testicular Torsion: RAF1
Thymic Adenosquamous Carcinoma: MAML2
Glandular Papilloma: AKT1, BRAF
Multiple Carboxylase Deficiency: BTD, HLCS, MT-ATP6
  An amino acid metabolic disorder that involves failures of carboxylation enzymes. (Human Disease Ontology, DOID_857)
Carcinoid Crisis: KNG1, SST
Pregnancy Preterm: PCP4
Familial Antiphospholipid Syndrome: F5
In Situ Mantle Cell Neoplasia: BCL2, CCND1, SOX11
Cryptophthalmos: FRAS1, FREM1, FREM2, GRIP1, TWIST2
  Cryptophthalmos is a condition of total absence of eyelids and the skin of forehead is continuous with that of cheek, in which the eyeball is completely concealed by the skin, which is stretched over the orbital cavity. (Human Phenotype Ontology, HP_0001126)
Intracranial Tuberculoma: VEGFA
Chronic Sialadenitis: IFNG, LCN2, TNF
Brittle Cornea Syndrome 2: HP1BP3, PRDM5
Cyclical Cushing'S Syndrome: GHRL
Chronic Metabolic Acidosis: GH1, GSS, IGF1, SLC4A10, SLC4A7, SLC4A8
  Longstanding metabolic acidosis. (Human Phenotype Ontology, HP_0001996)
Familial Expansile Osteolysis: SQSTM1, TNFRSF11A, TNFRSF11B, TNFSF11
Cortical Hyperostosis: COL1A1
Congenital Hypoplasia Of Tricuspid Valve: ARID1A, GATA6
Panic Disorder Without Agoraphobia: FMR1, MPEG1, SLC6A2
Chronic Respiratory Failure: MT-CO1, MGAM, PTGS1, SI

Collection: DisGeNET Gene-Disease Associations
